# coenzyme A binding

Organism: Canis lupus familiaris
Source: Gene Ontology annotations
Aspect: molecular function
Evidence codes: ISS sequence or structural similarity

Binding to coenzyme A, 3'-phosphoadenosine-(5')diphospho(4')pantatheine, an acyl carrier in many acylation and acyl-transfer reactions in which the intermediate is a thiol ester.

Genes annotated directly (1):
- NME1 (non-metastatic cells 1, protein (NM23A) expressed in): enables, ISS

Identifier: GO:0120225
Synonyms: CoA binding
Parent terms: is a anion binding; is a nucleoside phosphate binding; is a heterocyclic compound binding; is a sulfur compound binding
